Organism: Homo sapiens
Source: Probes & Drugs

Targets (7):
- AMPC: biochemical pActivity 5.85
- SLC6A2 (solute carrier family 6 member 2): biochemical pActivity 4.53
- ALDH1A1 (aldehyde dehydrogenase 1 family member A1): biochemical pActivity 5.0
- CHRM1 (cholinergic receptor muscarinic 1): cellular pActivity 4.63
- ESR1 (estrogen receptor 1): biochemical pActivity 4.96
- TSHR (thyroid stimulating hormone receptor): biochemical pActivity 4.9
- KDR (kinase insert domain receptor): biochemical pActivity 4.62

Compound: PROPYLPARABEN
